Relations of Homo sapiens ARHGAP24 in MSigDB transcription factor motif sets, through Pathway Commons

ARHGAP24 has its expression controlled by ESRRA; HNF1A; LEF1; MAZ; MYOD1; PAX4; REPIN1; RXRB; TCF3; TEAD1; TFAP4.